Disease: Meniere Disease
Species: Homo sapiens
Database: DisGeNET, all sources
UMLS: C0025281
Class: Disease or Syndrome

Score 0.3 or more (3):
DTNA, PRKCB, TIMCC

Score below 0.1, mostly text-mined (66):
COCH, AQP2, AVP, KCNE1, AQP1, AQP4, HLA-C, HLA-DRB1, MIF, TNF, TRPV4, ADD1, PARP1, AQP5, AQP6, CASP9, CAV1, CLDN4, CLDN3, ESR1, FCGR2A, FCGR2B, FCGR3A, FCGR3B, GSTM1,
HCFC1, HMX2, HSPA1A, HSPA1B, HSPA4, IFNG, IL1A, MTHFR, MTNR1B, MTR, MTRR, NFKB1, NOS1, NOS2, NOS3, RAF1, RNASE3, CCL5, SLC2A1, SLC4A1, SLC8A1, SLC12A2, SOD2, THRA, TLR3,
FCGR2C, CRLF1, KCNE3, TSHZ1, PTPN22, HPGDS, TLR8, TNFRSF12A, PLXNA3, SLC44A2, HRH4, TLR10, SIK1, SEMA3D, VAMAS6, MICA
